PMC9314667-Table 1.xlsx-Regulons-ATF4 ATF4
Homo sapiens, Enrichr library Rummagene transcription factors

Study: PMC9314667
Set type: gene sets mined from supplementary tables of open-access papers
Resource: https://rummagene.com/

Genes (397):
VIM, SLC3A2, POLR2C, GRPEL2, PPTC7, INTS6, WARS1, UBAP1, WIZ, CTH, SORBS3, STC2, TRIM39, LSM14B, CCPG1, B4GALT3, MCTP1, MCL1, CHD6, WBP4, XPOT, YJU2B, BRD3, RNMT, ZBED6,
ACLY, RPP14, DPP8, MDM4, DDX6, TRIM16, HMGB1, ISY1, SREK1, CAMTA2, MAP7D3, COL4A1, PSPH, PELP1, ALDH1L2, STAT3, NOLC1, AFTPH, PTPN14, CENPE, IGBP1, BCL2L13, LTN1, SPOP, POU2F1,
TIMM22, ZFP91, ERRFI1, ODR4, INO80, CACYBP, RIOK3, EIF4EBP1, AATF, MEX3C, ASNS, HKDC1, FAM76B, IKZF5, PEA15, AZIN1, UBR4, FUT8, BCAT1, ELF1, TTK, METTL26, MID1IP1, PITPNC1, BTBD3,
WBP2, H2BC5, IFT74, MTHFD2, RPL3, CHD2, TMSB4X, UBL7, HERPUD1, AKT2, ZRANB3, PCF11, SLC7A11, RUMY1, SESN2, NCOA7, CEP57, COCH, EAF1, CFDP1, EHBP1, H3-5, TSLP, RAD21, ATF4,
CISD1, SYMPK, PHGDH, SKA1, NIBAN1, STOM, GLOD4, ASF1A, TFB1M, VCPIP1, HEXIM2, CCNA2, MAT2B, DAAM1, NFE2L1, FADD, RTN4, HMGB2, CDK7, IPO9, PRKAB2, TMEM79, KRT80, KDM4A, AKTIP,
HDGF, RUMY2, METTL4, PRR3, GSDMD, TPT1, GPATCH1, COL4A2, UBXN2B, NDE1, FANCI, SFSWAP, SLC7A5, HPS5, RBM15B, CIART, GPT2, HSPA9, NOB1, VPS72, LBH, MAPRE2, SYT1, PHLDA3, IRS2,
KIF21B, FGFRL1, CDC42BPA, PARP2, NDUFAB1, DEPDC1B, CTCF, SPRY4, H1-2, CASC3, MSL1, RHEBL1, TRAP1, PAFAH1B1, SLU7, KNL1, MSTO1, USP3, TSLIG3B, DMTF1, AQR, TAF15, CDCA7L, RSL24D1, ATG101,
CSNK2A3, RRM1, CFAP97, NME6, SNW1, ITIH5, RAB5A, NBR1, POP5, ZNF217, DDIT3, AGA, BTG1, CCDC32, ZNF148, CST7, FAM24A, UCP2, ZBTB2, CREB5, MMP16, MRM1, HSPA14, POGK, LYPLA1,
AK4P3, SLC38A2, RPL4, MAGOH, HAX1, SLC38A1, CC2D2A, BIRC3, KCNN4, FKBPL, TOR1AIP2, TUBE1, JPT1, NUPR1, OCIAD2, RNPS1, ANKRD11, NOX4, SLFN5, RCAN1, OSBPL6, NUF2, TARS1, TNFRSF21, KIF14,
CS, ISY1-RAB43, SHMT2, NDC80, NKIRAS2, CACNG4, RAE1, SRR, SINHCAF, AASDHPPT, PAPPA2, PPP4C, NUP58, POLR1F, CD70, MED1, SLTM, CCNL1, KLF5, GTF2H1, COL27A1, H3-3A, TPRKB, BRD7, LGALS8,
TMEM167B, EIF1, ATF1, PRNP, ITPRIPL2, PPP1CB, AHCTF1, IARS1, PEMT, PSAT1, COQ5, RUMY3, BACH1, RUMY4, DNTTIP1, PCK2, MRM3, SNTB1, FYRD1, HSPBP1, SMARCD2, COPS5, EXOC6, RALGPS2, RAB11B,
ARHGAP12, SLC12A8, CHAC1, ZC3H11A, UMPS, SERTAD2, ARFIP2, SLC7A1, CBS, FAM24B, PAFAH1B2, ETV4, LYRM1, ELF4, KLHL12, XBP1, TPR, ZDHHC4, CCDC122, PYCR1, CARS1, ZC3H11B, ROBO3, ZFAND2A, AOPEP,
SPSB3, CDC42EP1, TRIB3, STRBP, NOL10, TMEM154, CNOT12, EPRS1, CSNK2A1, TGIF1, VAMP5, TMEM267, RAB13, YY1, NEDD4L, VEZF1, BRD4, DDR2, NFYB, PPCDC, DDIT4, SMG7, ATIC, SMOX, CLK3,
TMEM170A, RANGAP1, KIFC1, ATXN7L3, RACK1, EEF1A1P5, TMED1, TACC2, AP2B1, SLC6A9, MKNK2, ARL4D, PCIF1, RHBDD1, PDS5B, MAPKAPK2, CEBPG, CTDNEP1, PLRG1, MTRF1L, TSEN15, POC5, IRF2BP2, ECSIT, AARS1,
MFAP2, RHOT2, SCLT1, NUDT21, PMAIP1, TRIM16L, ATL2, ABTB2, TSPYL2, SPATA13, TMUB2, AK4, ARHGEF2, ABLIM1, BICD1, SEC23B, CCDC28A, KDM3A, MTRFR, GLRX2, ACOX3, TIAL1, MLH1, NFKBIZ, QKI,
UBR1, TPT1P8, LARP1B, NHERF2, RPL13, YARS1, ICA1, EEF1A1, MRRF, ENSA, SLC1A5, ZEB1, CLMN, COQ8B, IFRD1, PCGF1, BBS4, CRLS1, RPL12, EIF2S2, IGBP1C, PPP1R15A
